Gadus morhua: curated Gene Ontology annotations
Source: UniProt-GOA
Evidence codes: EXP inferred from experiment; IDA direct assay; IEP expression pattern; IMP mutant phenotype; ISS sequence or structural similarity; TAS traceable author statement

adenylate cyclase-activating G protein-coupled receptor signaling pathway (biological process, GO:0007189)
- vip (Vasoactive intestinal peptide): involved in, ISS

mRNA stabilization (biological process, GO:0048255)
- vip: involved in, ISS

mesenchyme migration (biological process, GO:0090131)
- Q78AY8 (Fast skeletal muscle alpha-actin): involved in, ISS

positive regulation of gene expression (biological process, GO:0010628)
- Q78AY8: involved in, ISS (has input UniProtKB:E1C3A6)

post-embryonic camera-type eye development (biological process, GO:0031077)
- Q91036 (trypsin): involved in, TAS PMID:11040081

prolactin secretion (biological process, GO:0070459)
- vip: involved in, ISS

protein targeting to ER (biological process, GO:0045047)
- sec61g (Protein transport protein Sec61 subunit gamma): involved in, ISS

proton motive force-driven ATP synthesis (biological process, GO:0015986)
- mt-atp6 (ATP synthase F(0) complex subunit a): involved in, ISS

proton transmembrane transport (biological process, GO:1902600)
- mt-atp6: involved in, ISS

relaxation of muscle (biological process, GO:0090075)
- pvalb2 (Parvalbumin beta 2): involved in, IEP PMID:23554100; involved in, IEP PMID:30402610

unsaturated fatty acid biosynthetic process (biological process, GO:0006636)
- Fadsd6 (acyl-CoA (8-3)-desaturase): involved in, IMP (has input fatty acid 20:3; has output icosatetraenoic acid; has input (11Z,14Z)-icosadienoic acid; has output all-cis-icosa-8,11,14-trienoic acid) PMID:21571087

cell body (cellular component, GO:0044297)
- Q78AY8: located in, ISS (part of mesenchymal stem cell)

cytoplasm (cellular component, GO:0005737)
- Q78AY8: located in, ISS (part of mesenchymal stem cell)
- ENO3 (Beta-enolase): located in, ISS
- rpl22 (Large ribosomal subunit protein eL22): located in, ISS

endoplasmic reticulum membrane (cellular component, GO:0005789)
- sec61g: located in, ISS

extracellular region (cellular component, GO:0005576)
- P86689 (C-reactive protein P2 subunit 4): located in, EXP PMID:19081733
- P28498 (Substance P): located in, ISS
- P86688 (C-reactive protein P1): located in, EXP PMID:9639088; located in, EXP PMID:19081733

filopodium (cellular component, GO:0030175)
- Q78AY8: located in, ISS (part of mesenchymal stem cell)

lamellipodium (cellular component, GO:0030027)
- Q78AY8: located in, ISS (part of mesenchymal stem cell)

mitochondrial inner membrane (cellular component, GO:0005743)
- mt-co3 (Cytochrome c oxidase subunit 3): located in, ISS
- mt-co1 (Cytochrome c oxidase subunit 1): located in, ISS
- mt-cyb (Cytochrome b): located in, ISS
- mt-co2 (Cytochrome c oxidase subunit 2): located in, ISS

plasma membrane (cellular component, GO:0005886)
- opn4a (Melanopsin-A): located in, ISS
- opn4b (Melanopsin-B): located in, ISS

proton-transporting ATP synthase complex (cellular component, GO:0045259)
- mt-atp6: part of, ISS

respiratory chain complex I (cellular component, GO:0045271)
- MT-ND4L (NADH-ubiquinone oxidoreductase chain 4L): part of, ISS

respiratory chain complex IV (cellular component, GO:0045277)
- mt-co3: part of, ISS
- mt-co1: part of, ISS
- mt-co2: part of, ISS

NADH dehydrogenase (ubiquinone) activity (molecular function, GO:0008137)
- MT-ND4L: enables, ISS

S-(hydroxymethyl)glutathione dehydrogenase (NAD+) activity (molecular function, GO:0106322)
- P81600 (Alcohol dehydrogenase class-3 chain H): enables, ISS
- P81601 (Alcohol dehydrogenase class-3 chain L): enables, ISS

S-(hydroxymethyl)glutathione dehydrogenase (NADP+) activity (molecular function, GO:0106321)
- P81600: enables, ISS
- P81601: enables, ISS

alcohol dehydrogenase (NAD+) activity (molecular function, GO:0004022)
- P81600: enables, ISS
- P81601: enables, ISS

calcium ion binding (molecular function, GO:0005509)
- pvalb2: enables, IDA PMID:25116395; enables, IDA PMID:39584689

cytochrome-c oxidase activity (molecular function, GO:0004129)
- mt-co3: enables, ISS
- mt-co1: enables, ISS
- mt-co2: enables, ISS

fructose-bisphosphate aldolase activity (molecular function, GO:0004332)
- ALDOA (Fructose-bisphosphate aldolase A): enables, ISS

neuropeptide hormone activity (molecular function, GO:0005184)
- vip: enables, ISS

phosphopyruvate hydratase activity (molecular function, GO:0004634)
- ENO3: enables, ISS

proton channel activity (molecular function, GO:0015252)
- mt-atp6: enables, ISS

ribosome binding (molecular function, GO:0043022)
- sec61g: enables, ISS

transmembrane protein transporter activity (molecular function, GO:0008320)
- sec61g: enables, ISS

type 1 vasoactive intestinal polypeptide receptor binding (molecular function, GO:0031891)
- vip: enables, ISS
